Gene list: MP:0006346 small pharyngeal arch
Species: Mus musculus
Database: Enrichr library MGI Mammalian Phenotype 2017
Set type: genes associated with a phenotype

Genes (12):
- Arid3b (AT-rich interaction domain 3B)
- Cdh5 (cadherin 5)
- Ctnnb1 (catenin beta 1)
- Efnb2 (ephrin B2)
- Lemd2 (LEM domain containing 2)
- Tbx1 (T-box 1)
- Notch1 (notch 1)
- Otulin (OTU deubiquitinase with linear linkage specificity)
- Ovol2 (ovo like zinc finger 2)
- Ripply3 (ripply transcriptional repressor 3)
- Ubr5 (ubiquitin protein ligase E3 component n-recognin 5)
- Uhrf1 (ubiquitin-like, containing PHD and RING finger domains, 1)
